# congenital disorder of glycosylation Iu

Organism: Homo sapiens
Source: Rat Genome Database disease ontology annotations
Evidence codes: IAGP association of genotype and phenotype

A congenital disorder of glycosylation I that is characterized by respiratory distress and severe hypotonia at birth, severe global developmental delay, early-onset intractable seizures, myopathic fascies with craniofacial dysmorphism (trigonocephaly/progressive microcephaly, low anterior hairline, arched eyebrows, hypotelorism, strabismus, small nose, prominent philtrum, thin upper lip, high-arched palate, micrognathia, malocclusion), severe, congenital flexion joint contractures and elevated serum creatine kinase levels and has material basis in homozygous or compound heterozygous mutation in the DPM2 gene on chromosome 9q34.

Genes annotated directly (1):
- DPM2 (dolichyl-phosphate mannosyltransferase subunit 2, regulatory): IAGP from ClinVar; IAGP from OMIM; IAGP from ClinVar PMID:23109149; 1 more

Identifier: DOID:0080571
Synonyms: CDG1U; CDG IU; CDGIU; congenital disorder of glycosylation 1u; congenital disorder of glycosylation type 1U; congenital disorder of glycosylation, type Iu
Parent terms: is a congenital disorder of glycosylation type I; is a autosomal recessive disease
